GO term: amidophosphoribosyltransferase activity
Species: Drosophila melanogaster
Database: Gene Ontology annotations
Description: Catalysis of the reaction: 5-phospho-beta-D-ribosylamine + L-glutamate + diphosphate = 5-phospho-alpha-D-ribose 1-diphosphate + L-glutamine + H2O.
Identifier: GO:0004044
Parent terms: is a pentosyltransferase activity
Aspect: molecular function
Evidence codes: IBA biological aspect of ancestor; IEA electronic annotation; IMP mutant phenotype

Genes annotated directly (2):
- Prat (Phosphoribosylamidotransferase): enables, IMP PMID:8150282; IEA; IBA
- Prat2 (Phosphoribosylamidotransferase 2): enables, IEA; IBA
